GO0034190 apolipoprotein receptor binding
Mus musculus, miEAA, miRWalk GO mature

microRNAs (10):
- mmu-miR-124-3p
- mmu-miR-17-5p
- mmu-miR-181a-5p
- mmu-miR-301b-3p
- mmu-miR-30e-5p
- mmu-miR-324-3p
- mmu-miR-340-5p
- mmu-miR-34b-5p
- mmu-miR-425-5p
- mmu-miR-9-5p
